Set: spontaneous
Species: Homo sapiens
Database: Harmonizome dataset GeneRIF Biological Term Annotations
Set type: biological term
Association: gene-biological term associations from literature-supported statements describing functions of genes
Measurement: association by literature curation

Genes (424):
A2M, ABCB1, ABCC2, ABCC8, ACE, ACP1, ACP5, ACTA2, ACVR1, ADA, ADAM12, ADM, ADORA2A, ADRA2B, AGRN, AGT, AGTR1, AICDA, AKR1D1, AKT1, ALOX5AP, ALPP, AMH, AMN, ANGPTL4,
ANXA5, APEX1, APLN, APOC1, APOE, APP, AQP9, AR, ASIC1, ASPH, ATF4, BAG3, BAX, BCHE, BCL2, BCL2L1, BDNF, BIRC2, BIRC5, BLVRA, BMP2, BRCA1, BRCA2, BUB1, C5,
CACNA1H, CARD11, CASP1, CASP10, CASP2, CASP3, CAV1, CBX3, CCL16, CCL2, CCL5, CCR5, CD160, CD1B, CD1C, CD1D, CD1E, CD24, CD27, CD320, CD44, CD46, CD47, CDK4, CDKN1A,
CDKN1C, CFB, CFH, CGAS, CKM, CLCA1, CNR1, COL1A2, COL3A1, COL5A1, COL5A2, COMT, CPB2, CR1, CRP, CSF3, CST3, CTAG1B, CTAG2, CTSB, CXCL10, CXCL13, CXCL8, CXCR2, CYP19A1,
CYP1A1, DICER1, DKK1, DLK1, DMD, DNMT3B, DRD2, EDN1, EGFR, ELANE, ESR1, ESR2, F11, F13A1, F2R, F3, F5, F9, FAAH, FANCC, FANCD2, FAS, FBLN5, FBN1, FCGR3A,
FHIT, FKBP1B, FLCN, FLT1, FN1, FOXO3, FOXP3, FSHR, FTMT, FUT2, GABRE, GAS1, GCG, GCK, GEM, GH1, GHR, GJB2, GJB6, GNLY, GNRH1, GREM1, GRM2, GSTA1, GSTM1,
GSTT1, H19, HAS2, HAVCR2, HBB, HCN1, HCN2, HCP5, HIF1A, HLA-A, HLA-B, HLA-DOA, HLA-DPA1, HLA-DPB1, HLA-DQA1, HLA-DQB1, HLA-DRA, HLA-DRB1, HLA-E, HLA-G, HMGA2, HMOX1, HOXC9, HSD3B1, HTR3B,
HYAL2, ICAM1, IDH1, IDO1, IFNG, IFNL3, IFNL4, IFNLR1, IGF1, IGF2, IGF2R, IGFBP1, IKBKE, IL10, IL11, IL12B, IL15, IL16, IL17A, IL18, IL1A, IL1B, IL1R1, IL1RN, IL2,
IL21, IL23A, IL31, IL33, IL4, IL4R, IL6, IL6R, IL6ST, IL7, IL9, IL9R, IPO7, IPO8, ITGA4, ITGA6, ITGA9, ITGAM, ITGAX, ITGB1, ITGB2, ITGB3, ITPKB, JAG2, JAK2,
KCNA5, KCNH3, KCNMA1, KDR, KIR2DL1, KIR2DL2, KISS1, KISS1R, KIT, KITLG, KLRD1, KLRK1, KRT14, L1TD1, LAPTM5, LEP, LIF, LNPEP, LOXL1, LPL, LRRK2, LTA, LZTS2, MAD2L1, MADD,
MAGEA1, MAGEA3, MBL2, MECP2, MEG3, MEST, MET, MICA, MICB, MIR133A1, MIR146A, MIR149, MIR196A2, MIR371A, MIR372, MIR373, MIR499A, MMP1, MMP2, MMP9, MPL, MTHFD1, MTHFR, MTNR1A, MTNR1B,
MUC1, MUS81, MYC, MYCN, MYD88, NAMPT, NAT2, NCR1, NCR2, NCR3, NES, NFKB1, NGF, NGFR, NHEJ1, NLRP7, NOD2, NODAL, NOS3, NOTCH3, NPC1, NPPB, NR3C1, NRP1, NTRK1,
OAS1, OGG1, OPA1, OPRD1, OPRM1, PAH, PAPPA, PAX9, PDCD1, PGF, PGR, PHEX, PIBF1, PICK1, PIDD1, PIK3CG, PKD1, PLA2G7, PLAGL1, PLCB1, POLB, POLH, POLI, POMC, PRAME,
PRKDC, PRNP, PRSS1, PRTN3, PTEN, PTGER1, PTGER4, PTGS2, PTPN22, PTX3, RAC1, RAD18, RAD51, RB1, REL, RELA, REN, REV1, REV3L, RHOA, RLN2, RNASEH2B, RORC, RUNX1, RYR2,
S100A9, S100B, SCN2A, SELE, SELP, SELPLG, SERPINA1, SERPINA10, SERPINA12, SERPINE1, SFTPA1, SFTPA2, SFTPD, SGCA, SHMT1, SLC12A5, SLC19A1, SLC23A1, SLC23A2, SLC6A4, SLX4, SMAD4, SMAD6, SMG1, SNCA,
SOCS3, SORL1, STAT3, STAT5A, STK24, SYT12, TAC1, TAP1, TBC1D9, TCN2, TERT, TGFB1, TGFBR1, TGFBR2, THBD, TIMP2, TLN1, TLR2, TLR3, TLR4, TNF, TNFRSF12A, TNFRSF1A, TNFRSF21, TNFRSF8,
TNFSF10, TNNT2, TP53, TP63, TPO, TRA, TRAF1, TREM1, TREX1, TSLP, TSPO, TTI1, TTI2, TTN, TUBB1, TYMS, UCHL1, UCP2, VCAM1, VEGFA, VKORC1, WLS, XRN2, ZEB1
